Osteoblast, Bone, Osteosarcoma
Homo sapiens, CellMarker 2.0

Cell Ontology: CL:0000062
Papers: Single-cell RNA landscape of intratumoral heterogeneity and immunosuppressive microenvironment in advanced osteosarcoma. Nature communications 2020 (PMID 33303760)
Tissue: Bone
Condition: Osteosarcoma

Marker genes (9):
- PCNA (proliferating cell nuclear antigen): experiment (PMID 33303760)
- COL1A1 (collagen type I alpha 1 chain): experiment (PMID 33303760)
- COL2A1 (collagen type II alpha 1 chain): experiment (PMID 33303760)
- TOP2A (DNA topoisomerase II alpha): reported as TOP2; experiment (PMID 33303760)
- SOX9 (SRY-box transcription factor 9): experiment (PMID 33303760)
- MKI67 (marker of proliferation Ki-67): experiment (PMID 33303760)
- ACAN (aggrecan): experiment (PMID 33303760)
- CDH11 (cadherin 11): experiment (PMID 33303760)
- RUNX2 (RUNX family transcription factor 2): experiment (PMID 33303760)
